# GOBP_RIBOSOME_DISASSEMBLY

Organism: Mus musculus
Source: MSigDB 2026.2.Mm, GO biological process

ribosome disassembly

Members (48):
Gfm2, Mcts1, Zfp598, Rchy1, Usp21, Eif2d, Gtpbp6, Mtif3, Gcn1, Trnt1, Skic3, Skic2, Gspt1, Mrpl58, Rnf25, Tcf25, Rnf10, Mtres1, Ascc2, Hbs1l, Gigyf2, Denr, Gtpbp2, Rnf14, Nemf,
Usp10, Cdk5rap3, Pelo, Ptrh1, Ddrgk1, Abce1, Skic8, Ascc3, Etf1, Otud3, Ltn1, Saysd1, Trip4, Ufl1, Rack1, Eif4e2, Mtif2, Ankzf1, Klhdc10, Mtrfr, Mrrf, Elac1, Ufsp2

Exact source: GO:0032790
